Organism: Mus musculus
Source: CellMarker 2.0
Tissue: Skin
Condition: normal

Marker genes (7):
- Ly6e (lymphocyte antigen 6 family member E): experiment (PMID 30737373)
- Cd34 (CD34 antigen): experiment (PMID 30737373)
- Ly6c1 (lymphocyte antigen 6 family member C1): experiment (PMID 30737373)
- Cd93 (CD93 antigen): experiment (PMID 30737373)
- Cav1 (caveolin 1, caveolae protein): experiment (PMID 30737373)
- E-slsctin: experiment (PMID 34716325)
- Pecam1 (platelet/endothelial cell adhesion molecule 1): experiment (PMID 33184221)

Cell type: Endothelial cell, Skin
Cell Ontology: CL:0000115
Papers: Single-cell analysis reveals fibroblast heterogeneity and myeloid-derived adipocyte progenitors in murine skin wounds. Nature communications 2019 (PMID 30737373) | BMP signaling: at the gate between activated melanocyte stem cells and differentiation. Genes & development 2020 (PMID 33184221) | OVOL1 Regulates Psoriasis-Like Skin Inflammation and Epidermal Hyperplasia. The Journal of investigative dermatology 2020 (PMID 33333123) | The serine proteases dipeptidyl-peptidase 4 and urokinase are key molecules in human and mouse scar formation. Nature communications 2021 (PMID 34716325)
